voluntary musculoskeletal movement
Danio rerio, ZFIN single-gene phenotypes, by affected structure or process

The movement of an organism or part of an organism using mechanoreceptors, the nervous system, striated muscle and/or the skeletal system that can be controlled at will.

Identifier: GO:0050882
Parent terms: is a musculoskeletal movement
Aspect: biological process

Genes whose perturbation gives this phenotype (2):
- tcap (titin-cap (telethonin)): (arrested) WT + MO3-tcap ZDB-PUB-090819-2
- fkrp (fukutin related protein): (disrupted) AB + MO3-fkrp ZDB-PUB-091215-30; (disrupted) AB + MO2-fkrp ZDB-PUB-091215-30
